# sterile

Organism: Schizosaccharomyces pombe
Source: PomBase single-locus phenotype annotations

A cellular process phenotype in which conjugation does not occur.

Genes whose perturbation gives this phenotype (77):
- atf1 (Atf-CREB family transcription factor Atf1): atf1delta (deletion, cell growth assay) PMID:8557039
- atg1 (autophagy serine/threonine protein kinase Atg1): atg1delta (deletion, microscopy) PMID:17295836
- atg11 (autophagy associated protein kinase regulator Atg11): atg11delta (deletion, microscopy) PMID:11270572
- atg13 (autophagy-associated protein kinase regulatory subunit Atg13): atg13delta (deletion, microscopy) PMID:17295836
- atg8 (autophagy-associated protein Atg8): atg8delta (deletion, microscopy) PMID:17295836
- byr1 (MAP kinase kinase Byr1): ste1-OG15 (unknown, Not assayed or wild type, Other) PMID:3185514; byr1-K93M (amino_acid_mutation, Not assayed or wild type, microscopy) PMID:2300054; byr1delta (deletion, cell growth assay) PMID:23370392; 6 more
- byr2 (MAP kinase kinase kinase Byr2): byr2delta(389-606) (partial_amino_acid_deletion, Not assayed or wild type, Other) PMID:2046669; ste8-JM86 (unknown, Not assayed or wild type, Other) PMID:3185514; byr2-S402A,S566A,S650A (amino_acid_mutation, Ectopic, microscopy) PMID:38913087; 10 more
- byr4 (two-component GAP Byr4): byr4delta (deletion, cell growth assay) PMID:8682866
- cap1 (adenylyl cyclase-associated protein Cap1): cap1+ (wild_type, Overexpression, cell growth assay) PMID:1550959
- cgs1 (cAMP-dependent protein kinase regulatory subunit Cgs1): cgs1delta (deletion, Other) PMID:10982411; cgs1delta (deletion, cell growth assay) PMID:1657594
- cgs2 (dual-specifity cAMP/cGMP phosphodiesterase Cgs2): cgs2delta (deletion, transcript expression level) PMID:29079657
- cpc2 (40S ribosomal protein RACK1): cpc2delta (deletion, Other) PMID:23843946; cpc2delta (deletion, microscopy) PMID:15277777
- cpp1 (protein farnesyltransferase beta subunit Cpp1): cpp1delta (deletion, cell growth assay) PMID:10617635
- cut23 (anaphase-promoting complex TPR lobe subcomplex subunit Apc8): cut23-194 (unknown, Not assayed or wild type, cell growth assay) PMID:10526233
- cut9 (anaphase-promoting complex TPR lobe subcomplex subunit Cut9/Apc6): cut9-340 (unknown, Not assayed or wild type, cell growth assay) PMID:10526233
- cyr1 (adenylate cyclase): cyr1+ (wild_type, Overexpression, cell growth assay) PMID:16273369
- dbl2 (DNA recombination protein Dbl2): dbl2delta (deletion, microscopy) PMID:29259000
- ecl1 (extender of chronological lifespan protein Ecl1): ecl1-T7D (amino_acid_mutation, Overexpression, microscopy) PMID:39910760
- efc25 (Ras guanine nucleotide exchange factor efc25): efc25+ (wild_type, Overexpression, microscopy) PMID:12052869
- erf2 (palmitoyltransferase Erf2): erf2delta (deletion, microscopy) PMID:36650056
- erf4 (palmitoyltransferase complex subunit Erf4): erf4delta (deletion, microscopy) PMID:36650056
- gad8 (serine/threonine protein kinase (AGC family) Gad8): gad8delta (deletion, microscopy) PMID:24928510; gad8delta (deletion, microscopy) PMID:24247430; gad8delta (deletion, Other) PMID:12805221; 3 more
- gap1 (GTPase-activating protein Gap1): gap1delta (deletion, cell growth assay) PMID:2038319
- gms1 (Golgi UDP-galactose transmembrane transporter Gms1): gms1delta (deletion, microscopy) PMID:11447596
- gpa1 (G-protein alpha subunit): gpa1delta (deletion, microscopy) PMID:1905818; gpa1delta (deletion, Other) PMID:9315645
- igo1 (serine/threonine protein phosphatase inhibitor Igo1): igo1delta (deletion, transcript expression level) PMID:29079657; igo1delta (deletion, microscopy) PMID:29079657; igo1-S64A (amino_acid_mutation, Not assayed or wild type, transcript expression level) PMID:29079657; 1 more
- isp6 (vacuolar serine protease Isp6): isp6delta (deletion, cell growth assay) PMID:7954893; isp6delta (deletion, cell growth assay) PMID:16550352; isp6delta (deletion, microscopy) PMID:17295836
- ksg1 (serine/threonine protein kinase Ksg1): ksg1-12 (unknown, Not assayed or wild type, cell growth assay) PMID:15611161
- mam1 (M-factor transmembrane transporter Mam1): mam1-mutant (unknown, Not assayed or wild type, cell growth assay) PMID:4716873
- map1 (DNA-binding transcription factor, MADS-box Map1): map1-mutant (unknown, Not assayed or wild type, cell growth assay) PMID:4716873
- map3 (pheromone M-factor receptor Map3): map3-F214R (amino_acid_mutation, Not assayed or wild type, microscopy) PMID:25831518; map3-F204R (amino_acid_mutation, Not assayed or wild type, microscopy) PMID:25831518; map3-F214K (amino_acid_mutation, Not assayed or wild type, microscopy) PMID:25831518; 3 more
- mat1-Mc (M-specific transcription factor Mc): mat1-Mcdelta (deletion, microscopy) PMID:2900761
- mat2-Pc (silenced P-specific polypeptide Pc): mat2-Pcdelta (deletion, microscopy) PMID:2900761
- mcs4 (response regulator Mcs4): mcs4delta (deletion, microscopy) PMID:12596864
- med18 (mediator complex subunit Med18): sep11-556 (unknown, Not assayed or wild type, cell growth assay) PMID:10392445
- med31 (mediator complex subunit Med31): sep10-412 (unknown, Not assayed or wild type, cell growth assay) PMID:10392445
- med8 (RNA polymerase II mediator complex subunit Med8): sep15-598 (unknown, Not assayed or wild type, cell growth assay) PMID:10392445
- nuc2 (anaphase-promoting complex TPR lobe subcomplex subunit Apc3): nuc2-663 (amino_acid_mutation, Not assayed or wild type, cell growth assay) PMID:2297790; nuc2-663 (amino_acid_mutation, Not assayed or wild type, Other) PMID:7622618
- ogm1 (ER membrane protein O-mannosyltransferase Ogm1): ogm1delta (deletion, cell growth assay) PMID:15809069
- ogm4 (ER membrane O-mannosyltransferase Ogm4): ogm4delta (deletion, cell growth assay) PMID:15809069
- pac1 (double-strand-specific ribonuclease Pac1): pac1+ (wild_type, Overexpression, cell growth assay) PMID:8144551
- pac2 (cAMP-independent regulatory protein Pac2): pac2+ (wild_type, Overexpression, cell growth assay) PMID:8144551; pac2+ (wild_type, Overexpression, cell growth assay) PMID:8536311
- pat1 (serine/threonine protein kinase Ran1/Pat1): pat1+ (wild_type, Overexpression, microscopy) PMID:8945514; pat1+ (wild_type, Overexpression, cell growth assay) PMID:3357510
- pka1 (cAMP-dependent protein kinase catalytic subunit Pka1): pka1+ (wild_type, Overexpression, cell growth assay) PMID:8144551; pka1+ (wild_type, Overexpression, cell growth assay) PMID:7828877
- pop1 (cullin 1 adaptor protein Pop1): pop1delta (deletion, Other) PMID:9203581
- pop2 (F-box/WD repeat protein Pop2): pop2delta (deletion, microscopy) PMID:9990507
- ppb1 (calcium-dependent serine/threonine protein phosphatase calcineurin catalytic subunit Ppb1): ppb1delta (deletion, Other) PMID:7559598; ppb1::ura4+ (disruption, Null, cell growth assay) PMID:7983142
- ppk18 (serine/threonine protein kinase Ppk18): ppk18delta (deletion, transcript expression level) PMID:29079657; ppk18delta (deletion, microscopy) PMID:29079657
- prr1 (stress-responsive DNA-binding transcription factor Prr1): prr1::ura4 (disruption, Null, microscopy) PMID:12723602; prr1delta (deletion, Other) PMID:11129048; prr1delta (deletion, cell growth assay) PMID:12596864
- ral2 (Ras1-Scd pathway protein Ral2): ral2delta (deletion, cell growth assay) PMID:9133664; ral2delta (deletion, cell growth assay) PMID:2586528; ral2-23A (unknown, Not assayed or wild type, cell growth assay) PMID:8575018; 1 more
- ras1 (GTPase Ras1): ras1-mutant (unknown, Not assayed or wild type, cell growth assay) PMID:3071741; ras1delta (deletion, cell growth assay) PMID:1863602; ras1delta (deletion, microscopy) PMID:36650056; 7 more
- rcd1 (CCR4-NOT complex subunit Rcd1): rcd1delta (deletion, microscopy) PMID:9671458; rcd1delta (deletion, cell growth assay) PMID:9447985
- rgs1 (G-protein-signaling regulator Rgs1): rgs1delta (deletion, cell growth assay) PMID:10417652
- rhb1 (Rheb GTPase Rhb1): rhb1-V17A (amino_acid_mutation, Not assayed or wild type, transcript expression level) PMID:29079657; rhb1-V17A (amino_acid_mutation, Not assayed or wild type, microscopy) PMID:29079657
- rst2 (DNA-binding transcription factor, glucose starvation sensing, Rst2): rst2delta (deletion, Other) PMID:10982411; rst2delta (deletion, Other) PMID:11739717
- rum1 (CDK inhibitor Rum1): rum1delta (deletion, Particle size and count assay) PMID:8121488
- scd1 (RhoGEF Scd1): ral1-mutant (unknown, Not assayed or wild type, cell growth assay) PMID:3071741; ral1- (unknown, Not assayed or wild type, cell growth assay) PMID:8187760; scd1delta (deletion, cell growth assay) PMID:7923372; 1 more
- scd2 (Cdc42 GTPase complex scaffold subunit Scd2): scd2delta (deletion, cell growth assay) PMID:7923372; scd2delta (deletion, cell growth assay) PMID:9133664
- sin1 (MAP kinase-interacting protein Sin1): sin1delta (deletion, Other) PMID:18235227; sin1delta (deletion, microscopy) PMID:10428959; sin1delta (deletion, microscopy) PMID:19417002
- spk1 (MAP kinase Spk1): spk1delta (deletion, cell growth assay) PMID:23370392; spk1delta (deletion, cell growth assay) PMID:9133664; spk1delta (deletion, cell growth assay) PMID:1899230
- spt20 (SAGA complex subunit Spt20): spt20delta (deletion, microscopy) PMID:19056896
- spt8 (SAGA complex subunit Spt8): spt8delta (deletion, quantitative PCR) PMID:19056896; spt8delta (deletion, microscopy) PMID:19056896; sep9-307 (partial_nucleotide_deletion, Not assayed or wild type, cell growth assay) PMID:10392445
- srw1 (substrate-specific mitotic G1 APC coactivator Srw1/Ste9): ste9-B36 (unknown, Not assayed or wild type, Other) PMID:3185514; srw1::ura4 (disruption, Not assayed or wild type, microscopy) PMID:9398669; srw1delta (deletion, cell growth assay) PMID:9571240
- ssp1 (calcium/calmodulin-dependent (CaMKK) protein kinase Ssp1): ssp1delta (deletion, cell growth assay) PMID:23370392
- ssp2 (AMP-activated serine/threonine-protein kinase catalytic subunit Ssp2): ssp2-T189A (amino_acid_mutation, Overexpression, Other) PMID:27604537; ssp2delta (deletion, cell growth assay) PMID:23370392; ssp2delta (deletion, transcript expression level) PMID:29079657; 1 more
- ste11 (DNA-binding transcription factor Ste11): ste11delta (deletion, microscopy) PMID:22144909; ste11delta (deletion, cell growth assay) PMID:1657709; ste11delta (deletion, microscopy) PMID:17295836; 2 more
- ste13 (DExD/H-box ATP-dependent RNA helicase DHH1): ste13delta (deletion, microscopy) PMID:8078473; ste13-E194P (amino_acid_mutation, Not assayed or wild type, microscopy) PMID:8078473; ste13-R368G (amino_acid_mutation, Not assayed or wild type, microscopy) PMID:8078473
- ste20 (target of rapamycin complex 2 subunit ste20): ste20-3 (unknown, Not assayed or wild type, cell growth assay) PMID:10467002; ste20delta (deletion, cell growth assay) PMID:10467002; ste20delta (deletion, microscopy) PMID:19417002
- ste4 (MAPK cascade adaptor protein Ste4): ste4delta (deletion, Other) PMID:9315645; ste4delta (deletion, cell growth assay) PMID:1766866; ste4delta (deletion, microscopy) PMID:41844616; 2 more
- ste6 (RasGEF Ste6): ste6-JM75 (unknown, Not assayed or wild type, Other) PMID:3185514; ste6delta (deletion, cell growth assay) PMID:9133664; ste6delta (deletion, cell growth assay) PMID:2107403
- ste7 (meiosis specific arrestin family membrane adaptor Ste7): sms1delta (deletion, cell growth assay) PMID:10835379; sms1delta (deletion, microscopy) PMID:41844616; ste7-1 (unknown, Not assayed or wild type, cell growth assay) PMID:10835379; 5 more
- sty1 (mitogen-activated protein kinase Sty1): sty1delta (deletion, cell growth assay) PMID:23370392; sty1delta (deletion, transcript expression level) PMID:29079657
- tor1 (TORC2 serine/threonine protein kinase Tor1): tor1-AA (amino_acid_mutation, Not assayed or wild type, Other) PMID:34686329; GFP-tor1 (fusion_or_chimera, Not assayed or wild type, Other) PMID:18076573; tor1delta (deletion, microscopy) PMID:24928510; 9 more
- tor2 (TORC1 serine/threonine protein kinase Tor2): tor2-L1310P (amino_acid_mutation, Not assayed or wild type, transcript expression level) PMID:29079657; tor2delta (deletion, cell growth assay) PMID:22344254
- tsc1 (Rheb GAP, hamartin Tsc1): tsc1delta (deletion, transcript expression level) PMID:29079657
- tsc2 (Rheb GAP, tuberin Tsc2): tsc2delta (deletion, transcript expression level) PMID:29079657
- wis1 (mitogen-activated protein kinase kinase Wis1): wis1delta (deletion, cell growth assay) PMID:8832415; wis1delta (deletion, microscopy) PMID:9671458

Further genes annotated to more specific terms (2):
mam2 mam4

Identifier: FYPO:0000280
Synonyms: conjugation abolished
Parent terms: is a abnormal mating
Child terms with annotated genes: h- specific sterility (4); h+ specific sterility (3)
